Organism: Homo sapiens
Source: miEAA, miRTarBase mature

microRNAs (69):
hsa-miR-4441, hsa-miR-4462, hsa-let-7b-5p, hsa-miR-5190, hsa-miR-190a-3p, hsa-miR-221-3p, hsa-miR-5011-5p, hsa-miR-4300, hsa-miR-504-3p, hsa-miR-6726-5p, hsa-miR-6773-3p, hsa-miR-939-5p, hsa-miR-6769b-3p, hsa-miR-320a-3p, hsa-miR-4638-5p, hsa-miR-26b-5p, hsa-miR-4487, hsa-miR-6760-5p, hsa-miR-6510-5p, hsa-miR-4445-5p, hsa-miR-3612, hsa-miR-761, hsa-miR-4723-5p, hsa-let-7d-5p, hsa-miR-3652,
hsa-miR-27b-3p, hsa-miR-143-5p, hsa-miR-3183, hsa-miR-3619-5p, hsa-miR-1267, hsa-miR-5698, hsa-miR-320b, hsa-miR-342-3p, hsa-miR-203b-3p, hsa-miR-4270, hsa-miR-6873-5p, hsa-miR-7158-3p, hsa-miR-27a-3p, hsa-miR-6805-5p, hsa-miR-7111-5p, hsa-miR-6731-5p, hsa-miR-6879-3p, hsa-miR-500b-3p, hsa-miR-6794-5p, hsa-miR-4278, hsa-miR-3135b, hsa-miR-1277-5p, hsa-miR-214-3p, hsa-miR-6732-5p, hsa-miR-6499-3p,
hsa-miR-513a-5p, hsa-miR-1343-5p, hsa-miR-122-5p, hsa-miR-4723-3p, hsa-miR-5196-3p, hsa-miR-6754-5p, hsa-miR-1307-3p, hsa-miR-6787-3p, hsa-miR-1229-3p, hsa-miR-183-5p, hsa-miR-335-5p, hsa-miR-4430, hsa-miR-920, hsa-miR-5591-5p, hsa-miR-8085, hsa-miR-650, hsa-miR-4716-3p, hsa-miR-7111-3p, hsa-miR-6870-5p

microRNA set: ERC1
